Organism: Homo sapiens
Source: Enrichr library DepMap WG CRISPR Screens Broad CellLines 2019
Set type: genes whose CRISPR knockout reduces the fitness of a cancer cell line
Resource: https://depmap.org/

Genes (354):
AAAS, ABCG1, ABT1, ACLY, ACOT12, ACSL3, ADAT3, ADSS2, AGO2, AKIRIN1, ALG5, AMBRA1, AMD1, AMER2, ANKRD11, ANKS6, AP1G2, APC, ARF1, ARID1A, ARSB, ASB6, ASF1B, ASNS, ATIC,
ATP2B1, ATP5IF1, AUNIP, AZIN1, BBLN, BBS9, BCAS3, BCDIN3D, BHMT2, BNIP3, BOLA2, BRAT1, BRD8, BRIP1, C8orf33, CAMKK2, CAMLG, CARM1, CARS2, CCDC12, CCDC144A, CCDC144NL, CCDC78, CCDC85B, CCNC,
CCNT1, CCP110, CDC42SE1, CDCA3, CDH15, CDK10, CDK12, CDK8, CDKN2AIP, CEND1, CENPP, CENPS, CEP152, CEP55, CEP97, CFAP410, CHTF18, CIBAR2, CIP2A, CLK2, CNEP1R1, CNPY2, COA3, COA6, COG6,
COIL, COQ7, CPAP, CRAMP1, CREBBP, CRYGC, CSDE1, CSH2, CTDNEP1, CWC25, CYB5R4, CYP27B1, DCDC2B, DDI2, DDX19B, DDX39B, DGCR6L, DHRS4, DHX35, DHX38, DNAAF5, DNAJA1, DNAJB6, DNMT1, DOLPP1,
DPH1, DPH2, DPPA3, DPPA5, DRG2, DROSHA, DSCC1, EAPP, EIF3J, EIF4EBP1, ELOVL1, ELP4, EMC6, ENSA, ERCC4, ETV5, EXOC2, EXTL1, FANCM, FETUB, FLII, FLT3, FOXL2, GABPB1, GID4,
GLRX3, GOLGA6L10, GOLGA6L6, GPI, GTF2F1, GTF2I, GTF3C3, GZMH, H2BC18, HEY1, HNRNPA1L2, HNRNPCL1, HRAS, HS6ST1, HSD3B1, HSP90AB1, HSPA8, ICMT, IER3IP1, IFNLR1, IGF1R, IPPK, IQCC, IRS1, ITPK1,
KBTBD2, KCNJ12, KDSR, KIF20A, KLF16, KLF7, KMT2D, KPNA2, KRTCAP2, LAMTOR1, LENG1, LIMD2, LIN52, LIN54, LINC02875, LRRC75A, LTB4R2, LURAP1, MAP2K2, MAPK1, MINDY2, MIX23, MPHOSPH6, MRGPRX1, MRPS30,
MSRB1, MTRNR2L1, MYH11, MYO18A, MYOD1, MZF1, NBPF15, NDUFS3, NEK1, NF2, NFATC2IP, NFYA, NGLY1, NPIPA5, NPIPB5, NPIPB6, NSMCE4A, NUFIP1, NUP50, NUP58, NXT1, OGDH, OSBP, OST4, OVOL2,
OXA1L, PABIR1, PAICS, PALB2, PARN, PARP1, PATZ1, PCED1B, PCMTD2, PCSK9, PEF1, PFDN4, PHKG1, PIGH, PIGS, PIK3CA, PIP5K1A, PKD1, PLAGL2, POLE3, POLG, POLQ, PPIAL4D, PPIAL4G, PPME1,
PPP1R14B, PRDX6, PROCA1, PRODH2, PRP4K, PSAT1, PSMD9, PTMA, PTP4A2, PTTG1, PXN, RAD54L, RAF1, RANBP1, RASA4, RBM15, RBM23, RBSN, RBX1, REXO2, RFC1, RIC8A, RMI2, RNASEH2A, RNH1,
RPIA, RPP25L, RPS10, RPS26, RPS6KA1, RRAGC, RREB1, RSAD1, SACK1C, SAP130, SCNM1, SET, SETD5, SGPP1, SHOC2, SLBP, SLC16A1, SLC20A2, SLC25A22, SLC25A37, SLC30A9, SLC35E2A, SLC38A2, SLC6A12, SMARCA4,
SMUG1, SNRPB2, SP2, SPDYE1, SPTSSA, SRD5A3, SRRD, SRSF5, STRA13, SUDS3, SYNCRIP, TAF13, TAF1A, TAF3, TAF4, TBC1D28, TBP, TEAD3, TEAD4, TENT4B, TIPRL, TLK2, TMBIM4, TMEM167A, TMEM240,
TMEM242, TMEM39B, TMEM44, TMEM82, TMEM97, TMEM9B, TMT1A, TMT1B, TOMM70, TP53BP1, TPM2, TRIM49C, TRIP6, TRMT10C, TSC22D2, TSLIG1, TUBA4A, TUSC2, TVP23C, TYMS, UBAP2L, UBB, UBE2Q1, UBE2Q2P16, UBE2Z,
UBFD1, UCHL5, UCN, UGCG, UMPS, USP17L12, USP17L5, USP6, UTP6, UXS1, VPS36, VPS37B, VPS37C, VPS4A, VPS72, WDR83, WDTC1, YPEL4, ZCCHC7, ZEB2, ZFTRAF1, ZNF133, ZNF174, ZNF335, ZNF506,
ZNF593, ZNF638, ZNF680, ZZZ3

Gene set: SMS-CTR
